Organism: Candidozyma auris
Source: Gene Ontology annotations
Aspect: molecular function
Evidence codes: IEA electronic annotation

Genes annotated directly (1):
- B9J08_001295: enables, IEA

Further genes annotated to more specific terms (2):
B9J08_001675, B9J08_003740

GO term: single-stranded DNA endonuclease activity
Catalysis of the hydrolysis of ester linkages within a single-stranded deoxyribonucleic acid molecule by creating internal breaks.
Identifier: GO:0000014
Synonyms: single-stranded DNA endodeoxyribonuclease activity
Parent terms: is a DNA endonuclease activity; is a hydrolase activity, acting on ester bonds
Child terms with annotated genes: 3' overhang single-stranded DNA endonuclease activity (1); 5' overhang single-stranded DNA endonuclease activity (1)
